Set: negative regulation of macroautophagy (GO:0016242)
Species: Drosophila melanogaster
Database: FlyEnrichr library GO Biological Process GeneRIF
Set type: genes linked to the term through PubMed papers that mention both

Genes (15):
- Atg1 (Autophagy-related 1)
- Atg13 (Autophagy-related 13)
- Atg9 (Autophagy-related 9)
- DCP1 (Decapping protein 1)
- hook (hook)
- hop (hopscotch)
- htt (huntingtin)
- PGRP-LE (Peptidoglycan recognition protein LE)
- Pink1 (PTEN-induced putative kinase 1)
- Rab11 (Rab11)
- S6k (Ribosomal protein S6 kinase)
- sesB (stress-sensitive B)
- Sesn (Sestrin)
- mTor (mechanistic Target of rapamycin)
- Traf6 (TNF-receptor-associated factor 6)
